Organism: Canis lupus familiaris
Source: Gene Ontology annotations
Aspect: biological process
Evidence codes: IEA electronic annotation

Genes annotated directly: involved in, IEA (4):
SPTB, SPTBN1, SPTBN2, VIL1

Further genes annotated to more specific terms (22):
- ADD1 (adducin 1)
- ADD2 (adducin 2)
- ADD3 (adducin 3)
- AVIL (advillin)
- CAPG
- CAPZA2
- CAPZA3
- CAPZB
- FLII (FLII actin remodeling protein)
- GSN (gelsolin)
- LMOD1 (leiomodin 1)
- LMOD2 (leiomodin 2)
- LMOD3 (leiomodin 3)
- LOC612266 (F-actin-capping protein subunit alpha-1-like)
- SCIN (scinderin)
- SVIL (supervillin)
- TMOD1 (tropomodulin 1)
- TMOD3 (tropomodulin 3)
- TMOD4 (tropomodulin 4)
- TWF1 (twinfilin actin binding protein 1)
- TWF2 (twinfilin actin binding protein 2)
- VILL (villin like)

GO term: actin filament capping
The binding of a protein or protein complex to the end of an actin filament, thus preventing the addition, exchange or removal of further actin subunits.
Identifier: GO:0051693
Parent terms: is a negative regulation of actin filament depolymerization; is a negative regulation of actin filament polymerization
Child terms with annotated genes: barbed-end actin filament capping (17); pointed-end actin filament capping (6)
